TG(22:1(13Z)/20:0/22:2(13Z,16Z))
Homo sapiens, Harmonizome dataset HMDB Metabolites of Enzymes

Link: http://www.hmdb.ca/metabolites/HMDB51483
Set type: metabolite
Association: protein-metabolite associations by manual literature curation
Measurement: association by literature curation

Genes (34):
APOA1, APOA4, APOA5, APOB, APOC3, APOE, CD36, CEL, CES1, CETP, CPT1A, CPT1B, CPT2, DGAT1, DGAT2, LIPA, LIPC, LIPE, LIPF, LIPG, LPL, MGLL, MOGAT1, MOGAT2, MOGAT3,
MTTP, P4HB, PLB1, PNLIP, PNLIPRP1, PNLIPRP2, PNPLA3, PNPLA4, SLC27A1
